Organism: Sus scrofa
Source: Gene Ontology annotations
Aspect: biological process
Evidence codes: IBA biological aspect of ancestor; IDA direct assay; IEA electronic annotation

Genes annotated directly (2):
- HMGB1 (high mobility group box 1): involved in, IDA PMID:14660645
- IRAK1 (interleukin 1 receptor associated kinase 1): involved in, IBA

Genes annotated directly: involved in, IBA; IEA (4):
S100A14, TLR4, TIRAP, MYD88

Genes annotated directly: involved in, IEA (13):
AP3B1, CHUK, IRAK2, IRF3, NFKBIA, NMI, OAS1, PIK3AP1, RELA, SCIMP, TBK1, TNIP3, TRAF6

Further genes annotated to more specific terms (2):
- PRKCE (protein kinase C epsilon)
- RAB11FIP2 (RAB11 family interacting protein 2)

GO term: toll-like receptor 4 signaling pathway
The series of molecular signals initiated by a ligand binding to toll-like receptor 4.
Identifier: GO:0034142
Synonyms: TLR4 signaling pathway; toll-like receptor 4 signalling pathway
Parent terms: is a cell surface toll-like receptor signaling pathway
Child terms with annotated genes: TIRAP-dependent toll-like receptor 4 signaling pathway (1); TRAM-dependent toll-like receptor 4 signaling pathway (2)
